Organism: Homo sapiens
Source: miEAA, GO Annotations indirect mature

microRNAs (30):
hsa-miR-130b-3p, hsa-miR-141-3p, hsa-miR-193b-3p, hsa-miR-19b-3p, hsa-miR-200a-3p, hsa-miR-26b-5p, hsa-miR-3123, hsa-miR-34b-3p, hsa-miR-3529-3p, hsa-miR-3614-5p, hsa-miR-3929, hsa-miR-4478, hsa-miR-451b, hsa-miR-485-5p, hsa-miR-548ae-3p, hsa-miR-548ah-3p, hsa-miR-548aj-3p, hsa-miR-548am-3p, hsa-miR-548aq-3p, hsa-miR-548j-3p, hsa-miR-548x-3p, hsa-miR-5690, hsa-miR-6500-3p, hsa-miR-6746-5p, hsa-miR-6771-5p,
hsa-miR-6828-5p, hsa-miR-6884-5p, hsa-miR-744-5p, hsa-miR-7977, hsa-miR-98-5p

microRNA set: UDP-N-acetylgalactosamine transmembrane transporter activity (GO:0005463)
